Compounds and their targets, Probes & Drugs
Organism: Homo sapiens

Ly 163502: DRD3 (cellular pActivity 9.0)
TRAZPIROBEN: DRD3 (inhibitor, antagonist; drug target); DRD2 (inhibitor)
ABT-670: DRD4 (agonist; biochemical pActivity 5.84; cellular pActivity 6.44)
BELAPERIDONE: DRD4 (antagonist)
Ro 10-4548: DRD4 (antagonist; biochemical pActivity 7.8)
MOSAPRAMINE: DRD4 (biochemical pActivity 10.52)
PD090605: DRD4 (biochemical pActivity 5.1); DRD3 (biochemical pActivity 6.89); DRD2 (biochemical pActivity 6.23)
UCSF924NC: DRD4 (biochemical pActivity 5.12)
PD046731: DRD4 (biochemical pActivity 5.19); DRD2 (biochemical pActivity 5.27)
PD181977: DRD4 (biochemical pActivity 5.19); DRD5 (biochemical pActivity 6.44); DRD1 (biochemical pActivity 6.7)
PD180130: DRD4 (biochemical pActivity 5.36); DRD2 (biochemical pActivity 5.51)
PD090583: DRD4 (biochemical pActivity 5.92)
PD090585: DRD4 (biochemical pActivity 6.1); DRD2 (biochemical pActivity 5.91)
PD180937: DRD4 (biochemical pActivity 6.24; cellular pActivity 6.24); DRD2 (cellular pActivity 5.26); DRD3 (cellular pActivity 5.17)
PD186709: DRD4 (biochemical pActivity 6.44); HTR2A (biochemical pActivity 6.31)
PD186710: DRD4 (biochemical pActivity 6.55); HTR2A (biochemical pActivity 6.67)
PD186732: DRD4 (biochemical pActivity 6.64); HTR2A (biochemical pActivity 6.26)
PD186708: DRD4 (biochemical pActivity 6.74); HTR2A (biochemical pActivity 6.56)
PD186733: DRD4 (biochemical pActivity 6.86); HTR2A (biochemical pActivity 7.38)
PD217125: DRD4 (biochemical pActivity 7.02)
PD186705: DRD4 (biochemical pActivity 7.18); HTR2A (biochemical pActivity 6.33)
ICX5608891: DRD4 (biochemical pActivity 7.21; cellular pActivity 7.21); DRD3 (cellular pActivity 6.09); DRD2 (cellular pActivity 6.62)
PD217127: DRD4 (biochemical pActivity 7.38)
PD186706: DRD4 (biochemical pActivity 7.44); HTR2A (biochemical pActivity 7.28)
WAY-632031: DRD4 (biochemical pActivity 7.69); AMPC (biochemical pActivity 4.05)
PD180948: DRD4 (biochemical pActivity 7.6; cellular pActivity 7.6); DRD3 (cellular pActivity 7.02); DRD2 (cellular pActivity 6.96)
RMI 81,582: DRD4 (biochemical pActivity 7.7); DRD2 (biochemical pActivity 7.1); HTR2A (biochemical pActivity 8.6)
Dopamine D4 receptor antagonist-1: DRD4 (biochemical pActivity 8.02)
WAY-654007: DRD4 (biochemical pActivity 8.31; cellular pActivity 7.91); AMPC (biochemical pActivity 5.55); DRD2 (cellular pActivity 7.92)
PD217914: DRD4 (biochemical pActivity 8.4); DRD2 (biochemical pActivity 7.4)
PD217124: DRD4 (biochemical pActivity 8.94; cellular pActivity 7.57)
PD067598: DRD4 (biochemical pActivity 9.1); DRD2 (biochemical pActivity 8.4)
GSK1331268: DRD4 (cellular pActivity 5.6); GRM2 (allosteric modulator; biochemical pActivity 6.9; cellular pActivity 6.4)
PD033617: DRD4 (cellular pActivity 6.31); DRD2 (cellular pActivity 6.42); DRD3 (cellular pActivity 6.87)
PD217558: DRD4 (cellular pActivity 6.64)
ICX5608829: DRD4 (cellular pActivity 6.84)
PD217091: DRD4 (cellular pActivity 7.21)
PD181742: DRD4 (cellular pActivity 7.33); DRD3 (cellular pActivity 6.06); DRD2 (biochemical pActivity 7.49; cellular pActivity 6.59)
A-425444: DRD4 (cellular pActivity 8.2)
PD218601: DRD4 (cellular pActivity 8.41)
